pyridoxal phosphate binding
Candida tropicalis MYA-3404, Gene Ontology annotations

Binding to pyridoxal 5' phosphate, 3-hydroxy-5-(hydroxymethyl)-2-methyl4-pyridine carboxaldehyde 5' phosphate, the biologically active form of vitamin B6.

Identifier: GO:0030170
Parent terms: is a anion binding; is a vitamin B6 binding
Aspect: molecular function
Evidence codes: IEA electronic annotation

Genes annotated directly: enables, IEA (51):
SPL1, CTRG_03338, CTRG_02474, GAD1, ARO9, CTRG_01109, ARO8, CTRG_03299, CAR2, CTRG_03162, CTRG_03040, CTRG_00355, MET15, CTRG_02765, CTRG_04327, CTRG_05854, SHM1, CTRG_04980, AAT1, CTRG_01070, CTRG_01471, CTRG_05950, STR2, CTRG_01662, CTRG_01470,
HIS5, ALT1, CTRG_01368, CTRG_02202, CTRG_00533, GCV2, UGA11, ARG8, CTRG_04329, CTRG_03020, AAT22, CTRG_03472, SHM2, AAT21, ILV1, CYS3, THR4, GPH1, CHA1, CTRG_01469, UGA1, HEM1, CTRG_02647, CTRG_01663, LCB2,
CTRG_02233
